# ventral enclosure variant WBPhenotype:0001566

Organism: Caenorhabditis elegans
Source: WormEnrichr library RNAi Phenotypes WormBase 2018
Set type: genes associated with a phenotype

Genes (19):
gex-2, Y52B11A.11, rtfo-1, frk-1, pafo-1, arx-2, arx-6, hmp-1, ctr-9, hmr-1, cdc-73, mig-5, arx-7, gex-3, abi-1, nhr-60, hmp-2, abtm-1, leo-1
